Organism: Candidozyma auris
Source: Gene Ontology annotations
Aspect: molecular function
Evidence codes: IEA electronic annotation

Genes annotated directly: enables, IEA (11):
B9J08_000803, B9J08_002608, B9J08_004138, B9J08_000810, B9J08_001823, B9J08_004653, B9J08_003478, B9J08_001463, B9J08_005002, B9J08_001137, B9J08_005213

Further genes annotated to more specific terms (1):
B9J08_002987

GO term: actin filament binding
Binding to an actin filament, also known as F-actin, a helical filamentous polymer of globular G-actin subunits.
Identifier: GO:0051015
Synonyms: F-actin binding
Parent terms: is a actin binding; is a protein-containing complex binding
Child terms with annotated genes: actin lateral binding (1)
